oxidized DNA binding
Canis lupus familiaris, Gene Ontology annotations

Binding to a DNA region containing an oxidized residue.

Identifier: GO:0032356
Synonyms: oxidised DNA binding
Parent terms: is a damaged DNA binding
Child terms with annotated genes: oxidized purine DNA binding (8); oxidized pyrimidine DNA binding (1)
Aspect: molecular function
Evidence codes: IEA electronic annotation

Genes annotated directly (1):
- XRCC1 (X-ray repair cross complementing 1): enables, IEA

Further genes annotated to more specific terms (8):
BLM MSH2 MSH6 MUTYH OGG1 RECQL4 RPS3 WRN
